ARSF (Homo sapiens): relations recorded in curated interaction databases

ARSF interacts with ASCL1 (BioGRID) [PMID 33961781]; ATP6AP2 (BioGRID) [PMID 33961781]; BCS1L (BioGRID) [PMID 33961781]; BRK1 (BioGRID) [PMID 33961781]; COG2 (BioGRID) [PMID 33961781]; COG5 (BioGRID) [PMID 33961781]; COG6 (BioGRID) [PMID 33961781]; COG7 (BioGRID) [PMID 33961781]; DISC1 (IntAct) [PMID 31413325]; EIF2B4 (BioGRID) [PMID 33961781]; EIF2B5 (BioGRID) [PMID 33961781]; EP300 (BioGRID) [PMID 21988832]; EXOC8 (BioGRID) [PMID 33961781]; FARSB (BioGRID) [PMID 33961781]; GUCY1A1 (BioGRID) [PMID 33961781]; INTS2 (BioGRID) [PMID 33961781]; KPNA1 (BioGRID) [PMID 33961781]; LMBRD2 (BioGRID) [PMID 33961781]; MANEA (BioGRID) [PMID 33961781]; OR2A4 (BioGRID) [PMID 33961781]; PCP4 (BioGRID) [PMID 33961781]; POLR2H (BioGRID) [PMID 33961781]; SCYL3 (BioGRID) [PMID 33961781]; SGPL1 (BioGRID) [PMID 33961781]; SNRNP70 (HPRD) [PMID 9685421].
ARSF interacts with SUMF1 (BioGRID) [PMID 33961781]; TBC1D22B (IntAct/BioGRID) [PMID 28514442, 33961781]; TNPO1 (BioGRID) [PMID 33961781]; TNPO2 (BioGRID) [PMID 33961781]; TRAP1 (BioGRID) [PMID 33961781]; TTI1 (BioGRID) [PMID 33961781]; UTP20 (BioGRID) [PMID 33961781]; XPO6 (BioGRID) [PMID 33961781].